Organism: Mus musculus
Source: miEAA, miRWalk GO mature

microRNAs (7):
mmu-miR-124-3p, mmu-miR-137-3p, mmu-miR-149-5p, mmu-miR-19b-3p, mmu-miR-214-3p, mmu-miR-26a-5p, mmu-miR-340-5p

microRNA set: GO0048387 negative regulation of retinoic acid receptor signaling pathway
